# Atonic Absence Seizures

Organism: Homo sapiens
Source: DisGeNET, curated associations
Class: Disease or Syndrome

Associated genes (101):
- ABAT (4-aminobutyrate aminotransferase): score 0.30; CTD; 1 papers
- ACAT1 (acetyl-CoA acetyltransferase 1): score 0.30; CTD; 1 papers
- ACHE (acetylcholinesterase (Yt blood group)): score 0.30; CTD; 2 papers
- ADCYAP1 (adenylate cyclase activating polypeptide 1): score 0.30; CTD; 1 papers
- ADORA2A (adenosine A2a receptor): score 0.30; CTD; 1 papers
- ADRA1B (adrenoceptor alpha 1B): score 0.30; CTD; 1 papers
- AGT (angiotensinogen): score 0.30; CTD; 1 papers
- ALAD (aminolevulinate dehydratase): score 0.30; CTD; 1 papers
- ALPL (alkaline phosphatase, biomineralization associated): score 0.30; CTD; 2 papers
- APEX1 (apurinic/apyrimidinic endodeoxyribonuclease 1): score 0.30; CTD; 1 papers
- APOE (apolipoprotein E): score 0.30; CTD; 1 papers
- ATP7A (ATPase copper transporting alpha): score 0.30; CTD; 1 papers
- BCHE (butyrylcholinesterase): score 0.30; CTD; 3 papers
- BDNF (brain derived neurotrophic factor): score 0.30; CTD; 3 papers
- CAT (catalase): score 0.30; CTD; 3 papers
- CCK (cholecystokinin): score 0.30; CTD; 1 papers
- CHAT (choline O-acetyltransferase): score 0.30; CTD; 1 papers
- CHRM1 (cholinergic receptor muscarinic 1): score 0.30; CTD; 5 papers
- CHRNA3 (cholinergic receptor nicotinic alpha 3 subunit): score 0.30; CTD; 1 papers
- CHRNA4 (cholinergic receptor nicotinic alpha 4 subunit): score 0.30; CTD; 2 papers
- CHRNA5 (cholinergic receptor nicotinic alpha 5 subunit): score 0.30; CTD; 2 papers
- CHRNA7 (cholinergic receptor nicotinic alpha 7 subunit): score 0.30; CTD; 5 papers
- CHRNB4 (cholinergic receptor nicotinic beta 4 subunit): score 0.30; CTD; 2 papers
- CLU (clusterin): score 0.30; CTD; 1 papers
- ABCC2 (ATP binding cassette subfamily C member 2): score 0.30; CTD; 1 papers
- CNR1 (cannabinoid receptor 1): score 0.30; CTD; 1 papers
- CRH (corticotropin releasing hormone): score 0.30; CTD; 6 papers
- CYP11A1 (cytochrome P450 family 11 subfamily A member 1): score 0.30; CTD; 1 papers
- DRD1 (dopamine receptor D1): score 0.30; CTD; 2 papers
- DRD2 (dopamine receptor D2): score 0.30; CTD; 3 papers
- DRD3 (dopamine receptor D3): score 0.30; CTD; 1 papers
- FAAH (fatty acid amide hydrolase): score 0.30; CTD; 1 papers
- FGF2 (fibroblast growth factor 2): score 0.30; CTD; 1 papers
- FOXG1 (forkhead box G1): score 0.30; CTD; 1 papers
- FOS (Fos proto-oncogene, AP-1 transcription factor subunit): score 0.30; CTD; 4 papers
- GABRA5 (gamma-aminobutyric acid type A receptor subunit alpha5): score 0.30; CTD; 1 papers
- GAD2 (glutamate decarboxylase 2): score 0.30; CTD; 2 papers
- GAMT (guanidinoacetate N-methyltransferase): score 0.30; CTD; 1 papers
- GNB3 (G protein subunit beta 3): score 0.30; CTD; 1 papers
- GRIK1 (glutamate ionotropic receptor kainate type subunit 1): score 0.30; CTD; 1 papers
- HTR1A (5-hydroxytryptamine receptor 1A): score 0.30; CTD; 3 papers
- HTR1B (5-hydroxytryptamine receptor 1B): score 0.30; CTD; 1 papers
- IDH2 (isocitrate dehydrogenase (NADP(+)) 2): score 0.30; CTD; 1 papers
- IFNB1 (interferon beta 1): score 0.30; CTD; 1 papers
- IL1B (interleukin 1 beta): score 0.30; CTD; 1 papers
- IL6 (interleukin 6): score 0.30; CTD; 1 papers
- IMPA1 (inositol monophosphatase 1): score 0.30; CTD; 1 papers
- INS (insulin): score 0.30; CTD; 2 papers
- KCNA2 (potassium voltage-gated channel subfamily A member 2): score 0.30; CTD; 1 papers
- KCNJ11 (potassium inwardly rectifying channel subfamily J member 11): score 0.30; CTD; 1 papers
- KCNQ2 (potassium voltage-gated channel subfamily Q member 2): score 0.30; CTD; 1 papers
- LEP (leptin): score 0.30; CTD; 1 papers
- LETM1 (leucine zipper and EF-hand containing transmembrane protein 1): score 0.30; CTD; 1 papers
- MECP2 (methyl-CpG binding protein 2): score 0.30; CTD; 1 papers
- MT3 (metallothionein 3): score 0.30; CTD; 1 papers
- NGF (nerve growth factor): score 0.30; CTD; 1 papers
- NGFR (nerve growth factor receptor): score 0.30; CTD; 1 papers
- NOS1 (nitric oxide synthase 1): score 0.30; CTD; 1 papers
- NOS2 (nitric oxide synthase 2): score 0.30; CTD; 1 papers
- NPY (neuropeptide Y): score 0.30; CTD; 3 papers
- OPRK1 (opioid receptor kappa 1): score 0.30; CTD; 2 papers
- OPRM1 (opioid receptor mu 1): score 0.30; CTD; 2 papers
- OXT (oxytocin/neurophysin I prepropeptide): score 0.30; CTD; 6 papers
- PAM (peptidylglycine alpha-amidating monooxygenase): score 0.30; CTD; 1 papers
- PDYN (prodynorphin): score 0.30; CTD; 1 papers
- POLG (DNA polymerase gamma, catalytic subunit): score 0.30; CTD; 2 papers
- POMC (proopiomelanocortin): score 0.30; CTD; 6 papers
- PRKCD (protein kinase C delta): score 0.30; CTD; 1 papers
- PTGS2 (prostaglandin-endoperoxide synthase 2): score 0.30; CTD; 1 papers
- PVALB (parvalbumin): score 0.30; CTD; 1 papers
- REST (RE1 silencing transcription factor): score 0.30; CTD; 1 papers
- SLC1A1 (solute carrier family 1 member 1): score 0.30; CTD; 1 papers
- SLC2A1 (solute carrier family 2 member 1): score 0.30; CTD; 3 papers
- SLC6A1 (solute carrier family 6 member 1): score 0.30; CTD; 1 papers
- SLC6A2 (solute carrier family 6 member 2): score 0.30; CTD; 1 papers
- SLC8A1 (solute carrier family 8 member A1): score 0.30; CTD; 1 papers
- SLC8A3 (solute carrier family 8 member A3): score 0.30; CTD; 1 papers
- SOD2 (superoxide dismutase 2): score 0.30; CTD; 1 papers
- SST (somatostatin): score 0.30; CTD; 3 papers
- SSTR2 (somatostatin receptor 2): score 0.30; CTD; 1 papers
- CDKL5 (cyclin dependent kinase like 5): score 0.30; CTD; 1 papers
- SYN2 (synapsin II): score 0.30; CTD; 1 papers
- TBCD (tubulin folding cofactor D): score 0.30; CTD; 1 papers
- TCF4 (transcription factor 4): score 0.30; CTD; 1 papers
- TRH (thyrotropin releasing hormone): score 0.30; CTD; 2 papers
- TSC1 (TSC complex subunit 1): score 0.30; CTD; 1 papers
- TSC2 (TSC complex subunit 2): score 0.30; CTD; 2 papers
- SLC30A1 (solute carrier family 30 member 1): score 0.30; CTD; 1 papers
- MPDZ (multiple PDZ domain crumbs cell polarity complex component): score 0.30; CTD; 1 papers
- NRP2 (neuropilin 2): score 0.30; CTD; 1 papers
- SIGMAR1 (sigma receptor chaperone 1): score 0.30; CTD; 1 papers
- PNKP (polynucleotide kinase 3'-phosphatase): score 0.30; CTD; 1 papers
- GHRL (ghrelin and obestatin prepropeptide): score 0.30; CTD; 1 papers
- RBFOX1 (RNA binding fox-1 homolog 1): score 0.30; CTD; 1 papers
- CNNM2 (cyclin and CBS domain divalent metal cation transport mediator 2): score 0.30; CTD; 1 papers
- PLPPR1 (phospholipid phosphatase related 1): score 0.30; CTD; 1 papers
- SLC17A7 (solute carrier family 17 member 7): score 0.30; CTD; 1 papers
- SLC12A5 (solute carrier family 12 member 5): score 0.30; CTD; 1 papers
- MIB1 (MIB E3 ubiquitin protein ligase 1): score 0.30; CTD; 1 papers
- PIGM (phosphatidylinositol glycan anchor biosynthesis class M): score 0.30; CTD; 1 papers
- HCN1 (hyperpolarization activated cyclic nucleotide gated potassium channel 1): score 0.30; CTD; 1 papers

UMLS: C0751123
